Compound: SANGUINARINE
Species: Homo sapiens
Database: DSigDB
Evidence: ChEMBL activity

Targets (18):
- ALOX12 (arachidonate 12-lipoxygenase, 12S type): Potency 12589.3 nM
- ALOX15 (arachidonate 15-lipoxygenase): Potency 7943.3 nM; Potency 3162.3 nM
- ALOX15B (arachidonate 15-lipoxygenase type B): Potency 3981.1 nM
- CYP1A2 (cytochrome P450 family 1 subfamily A member 2): AC50 10000.0 nM; AC50 3981.07 nM
- CYP2C19 (cytochrome P450 family 2 subfamily C member 19): AC50 6309.57 nM; Potency 6309.6 nM
- CYP3A4 (cytochrome P450 family 3 subfamily A member 4): Potency 3162.3 nM; AC50 3162.28 nM
- EHMT2 (euchromatic histone lysine methyltransferase 2): Potency 12589.3 nM; Potency 1888.8 nM
- HSD17B10 (hydroxysteroid 17-beta dehydrogenase 10): Potency 12589.3 nM; Potency 3981.1 nM
- HTT (huntingtin): Potency 6309.6 nM
- KAT2A (lysine acetyltransferase 2A): Potency 15848.9 nM
- MAPK1 (mitogen-activated protein kinase 1): Potency 25118.9 nM
- MAPT (microtubule associated protein tau): Potency 17782.8 nM; Potency 28183.8 nM
- NFKB1 (nuclear factor kappa B subunit 1): Potency 10000.0 nM
- PKM (pyruvate kinase M1/2): Potency 10000.0 nM
- RGS12 (regulator of G protein signaling 12): Potency 25118.9 nM
- STAT6 (signal transducer and activator of transcription 6): Potency 10000.0 nM
- THPO (thrombopoietin): Potency 1000.0 nM
- TP53 (tumor protein p53): Potency 6309.6 nM; Potency 3162.3 nM; Potency 2511.9 nM
